Organism: Mus musculus
Source: Enrichr library Mouse Gene Atlas
Set type: genes expressed above or below average in a tissue or tissue sample
Resource: http://biogps.org/downloads/

Genes (176):
2300010F08Rik 2900034C19Rik 4921539H07Rik 4933438A12Rik 5530401A14Rik 9130022E09 9430018C23Rik A330102K18Rik Actr3b Add2 Ak5 Anks1b Arf3 Arhgap39 Arhgef17 Arhgef25 AW047730 B3gat1 BC030500 Bcr Bhlhe22 Brd9 Brsk1 Btbd3 Btbd9
C1ql2 C77614 Cabp7 Hpca Cadm2 Calm3 Camk2a Camkk1 Camta2 Ccdc85a Cdh8 Cdk5r1 Celf2 Chn1 Chrm1 Clstn2 Clvs2 Cnih2 Cnnm1 Cntnap1 Cops9 Cpne7 Cpne9 Cracdl Cttnbp2
Dagla Ddn Dgkg Dpp6 Efna2 Egfem1 Elavl1 Epha4 Epha6 Epha7 Fam131a Fibcd1 Gabbr1 Gabra5 Gjc3 Gm10501 Gm11681 Gnaq Gpr12 Gpr151 Gpr22 Gria1 Grik4 Grin2a Grin2b
Hrk Hs3st4 Htr1a Htr5b Il1rap Itpka Kcnab2 Kcnc2 Kcnj3 Kcnj6 Kcnma1 Kcnq2 Kctd13 Kctd4 Krabd5 Krt222 Ksr1 Lgi1 Lhx9 Lin7b LOC100503673 LOC626082 Lrrn2 Lrrtm1 Lrrtm2
Mon2 Mpp2 Mrpl58 Mturn Ncdn Ndst4 Nell2 Neurod2 Neurod6 Nmt1 Npy2r Npy5r Nr3c2 Nrg3 Nrgn Nrxn1 Nsf Nsmf Nt5dc3 Ntng1 Nwd2 Olfm1 Opalin Opcml Orai2
Pcdh20 Pcnx2 Pgbd5 Plekhg1 Plekhg5 Plxna4 Pnma8a Ppp2r5e Ppp3r1 Prdm8 Prickle2 Prkce Prkcg Ptk2b Rasgrf1 Rasgrp1 Rasl10a Ric3 Robo3 Rps6kl1 Scn2a Scn3b Selenow Sertm1 Sez6l
Shisa6 Slc17a7 Slc24a2 Slc4a8 Slitrk3 Snrpn Sprn Sstr4 St6galnac5 Stmn4 Stxbp5l Syne1 Synj1 Syt7 Tafa1 Tbkbp1 Tcf4 Tcf7l2 Tmod2 Trpc4 Ttc19 Ttr Wipf3 Zbtb18 Zfp804a
Zmat4

Set: hippocampus
